Disease: hyperinsulinism due to INSR deficiency
Species: Homo sapiens
Database: GenCC gene-disease validity submissions
Identifier: MONDO:0012381

Genes (1):
- INSR (insulin receptor): moderate (autosomal dominant, Ambry Genetics); strong (autosomal dominant, Genomics England PanelApp); strong (autosomal dominant, Labcorp Genetics (formerly Invitae)) PMID:147670 PMID:2002058; supportive (autosomal dominant, Orphanet) PMID:15161766; 1 more
